Gene set: T30-Blood-Rna Female 8W
Species: Rattus norvegicus
Database: Enrichr library MoTrPAC 2023
Set type: genes responding to endurance training in rat tissues
Resource: https://motrpac-data.org/

Up-regulated or higher (11):
Aqp11, Bphl, Cyp26b1, Cyp39a1, Eno2, Gns, Mboat7, Ndufa1, Pgf, Smarcb1, Sptbn2

Down-regulated or lower (52):
AABR07061950.1, Med22, Lrp3, Cyp4a3, Cpn1, LOC108348048, Ca5a, Akr1c1, Akr1c12, Apoc4, Abca8a, Serpina3m, Rup2l1, Prps2, Habp2, Arhgef19, Slc6a13, Cyp2c22, NEWGENE_1311937, Slc22a7, Cldn3, Eln, AABR07024303.1, Agxt2, Slc25a47,
Nr1h4, Ces2h, AABR07050399.2, AABR07051583.1, Dmgdh, Cfap418, Afm, Myo5b, Hmgb1l2, Exoc7, Agxt, Hsd17b6, Srm, Spp2, Slc2a5, Tyw1, Aldh1b1, Cyp2j4, AABR07035479.1, Mug2, Angptl3, Pex11a, Apon, Cetn3, Akr1d1,
Pbld1, Gnmt
